# AGGF1 K562

Organism: Homo sapiens
Source: ENCODE eCLIP, as collected in the RBP Gene Set Collection v1.0
Content: genes whose RNA carries reproducible eCLIP peaks of the protein in the named cell line

Bound RNAs (1206):
AACS, AAMDC, AATF, ABCA13, ABO, ACACA, ACAT2, ACCS, ACOX3, ACSF3, ACSM3, ADAMTS14, ADAMTSL4, ADARB1, ADARB2, ADAT2, ADCY3, ADD2, ADGRB3, ADGRD1, ADGRG1, ADK, AFG2A, AGAP1, AGFG1,
AGO2, AGPAT3, AGPAT4, AHDC1, AIRIM, AKAP9, ALAS2, ALDH1A2, ALG12, AMER1, ANAPC10, ANGPT1, ANK1, ANKHD1, ANKHD1-EIF4EBP3, ANKMY1, ANKRD11, ANKRD12, ANKRD17, ANKRD18DP, ANKS1A, ANO10, ANO7L1, ANP32A, ANP32B,
ANP32E, ANXA6, ANXA7, AOPEP, AP1S1, APBA2, APH1B, APLP2, APOL2, ARAP1, ARHGAP19-SLIT1, ARHGAP22, ARHGAP23, ARHGAP24, ARHGAP39, ARHGAP6, ARHGAP8, ARHGEF1, ARID1A, ARID3A, ARID4B, ARK2N, ARL15, ARMC2, ARPC4-TTLL3,
ARRB1, ARRB2, ARVCF, ASAP2, ASH1L, ASMTL, ASPSCR1, ASS1, ATAD2, ATAD3A, ATAD3B, ATAT1, ATF1, ATF6, ATF7, ATF7-NPFF, ATG13, ATG4A, ATG7, ATN1, ATP11A, ATP1B3, ATP2C1, ATP6V0D1-DT, ATP9B,
ATXN2, ATXN7, ATXN7L1, B3GALT1-AS1, BAIAP2, BAIAP3, BANP, BAZ1A, BAZ1B, BCAP29, BCAR1, BCAT1, BCR, BET1L, BLTP1, BNIP2, BRAF, BRMS1, BRWD3, BTG2, C10orf71, C12orf57, C16orf95, C1R, C2CD2,
C2orf42, C3, CACNA1I, CAMTA1, CAND1, CAPN2, CAPZA2, CASC3, CBFA2T2, CBFA2T3, CBLB, CCDC12, CCDC136, CCDC138, CCDC144NL-AS1, CCDC18-AS1, CCDC22, CCDC26, CCDC32, CCDC57, CCDC6, CCDC85C, CCDC88A, CCND3, CCNY,
CD2AP, CD99, CD99P1, CDC73, CDK13, CDK17, CDK5RAP1, CELF1, CENPC, CEP170B, CEP192, CEP192-DT, CEP43, CEP85L, CERT1, CFAP20DC, CFAP298-TCP10L, CHD4, CHD5, CHD6, CHD7, CHD9, CHEK2, CHLSN, CHMP3,
CHST11, CILK1, CIMAP1D, CIT, CKAP2, CLASP1, CLEC16A, CLPB, CLSPN, CMC1, CMIP, CMSS1, CNIH3, CNNM4, COA1, COG3, COG5, COL18A1, COP1, COPS5, COQ8A, COX6C, CPED1, CPNE7, CPSF1,
CPSF3, CPT1A, CPZ, CRADD, CREB3L2, CREB5, CREBBP, CREM, CRTC1, CRTC3, CRYBB2P1, CSMD1, CSNK1D, CSNK1G1, CTBP1, CTBP2, CTCF, CTDSPL2, CUL1, CUL3, CUL4A, CUX1, CXXC5, CYBRD1, CYP2F2P,
CYP3A5, CYP4V2, CYP51A1, CYRIB, CYTOR, DAP, DAPK1, DAZAP1, DBF4B, DCAF8, DCAKD, DDR1, DDT, DENND1A, DENND5A, DEPDC5, DFFB, DGKA, DGKD, DHCR7, DHRS3, DHRS7B, DHRSX, DKC1, DLEU1,
DLEU2, DLG1, DMAC2, DMD, DMTN, DNAAF5, DNAJB12, DNAJC1, DNAJC3, DNM1, DNTTIP2, DOCK6, DOCK8, DPF3, DPM1, DPP9, DRD4, DSCAS, DSCR4, DTX2P1-UPK3BP1-PMS2P11, DUS4L-BCAP29, DUXAP9, DVL3, DYM, DYNC1I2,
DYNC2I1, DYNLT2B, DYRK1A, DYSF, E2F2, E2F3, EEF1A2, EGFL7, EGLN3, EHBP1, EHMT1, EHMT2, EIF2AK4, EIF2B4, EIF3A, EIF3J, EIF4G3, EIF5B, EIPR1, ELF4, ELL, ELP4, EMSY, ENTREP2, EP300,
EP400P1, EPB41, EPB41L2, EPHX2, EPIC1, EPS15, EPS15-AS1, EPS15L1, ERBB2, ERBIN, ERGIC1, ERI3, ERMARD, ESCO2, ESPN, ESRRB, ESYT2, ETFRF1, EVL, EXOC4, EXOC6, EXT2, EZH2, F2RL3, FADS3,
FAF1, FAIM2, FAM117B, FAM120A, FAM157C, FAM168A, FAM177A1, FAM178B, FAM228B, FAM234A, FANCI, FANCL, FANCM, FAT1, FBRSL1, FBXL18, FBXL9P, FBXO21, FBXO42, FECH, FGF13, FGFRL1, FKBP5, FLNC, FNDC3B,
FOXK2, FOXP4, FOXP4-AS1, FRS2, FRYL, FYTTD1, GAB2, GABRE, GABRQ, GALM, GALNT2, GALNT5, GALNT7, GARS1-DT, GAS6, GCC2, GDA, GDE1, GET1-SH3BGR, GET4, GFI1B, GIPR, GLYR1, GMDS-DT, GMPR,
GNA15-DT, GNAQ, GNAS, GNB3, GNGT1, GOLGA2, GOLGA4, GOLGB1, GOLM2, GP6-AS1, GPATCH11, GPATCH4, GPATCH8, GPR137, GPR68, GPR78, GPT2, GRAMD4, GRAP2, GRB10, GRID1, GRIK4, GRTP1, GSDME, GSE1,
GSPT1, GTF2IP4, GTPBP4, GTPBP6, GUCY2EP, GYPC, H1-10-AS1, H1-2, H1-4, H2BC15, HACD3, HBP1, HCCS-DT, HDAC4, HECTD1, HECTD4, HECW1, HELZ, HERC1, HERC2P3, HIP1, HIPK3, HIVEP1, HMCN2, HMGB1,
HMGB1P24, HMGB1P6, HMGB2, HMMR, HNRNPC, HOXB3, HOXB6, HOXB7, HPCAL1, HPS3, HPS5, HS2ST1, HSD11B1L, HSD17B14, HSP90AA1, HSP90AB1, HSP90AB2P, HSP90B1, HTATSF1, HTT, HUWE1, HYCC1, HYKK, IARS1, ID2-AS1,
IDE, IDH2, IFRD1, IFT122, IGF1, IGF2, IGF2BP1, IGF2BP2, IKZF4, IL17REL, IL21R, IMMP2L, INF2, INMT, INMT-MINDY4, INPP5A, INTS2, INTS3, INVS, IPO5, IPO7, IQSEC1, IRAK2, ITFG1, ITGB5,
JADE2, JAK1, JARID2, JMJD1C, JPX, JRK, KATNAL1, KAZN, KCMF1, KCNIP2, KCNJ15, KCNJ6, KCNMA1, KCNMB2-AS1, KCNQ3, KDM2A, KDM3B, KDM4B, KIAA1328, KIDINS220, KIF13A, KIF1B, KIF20B, KIF23, KIF5B,
KIF9-AS1, KLHL22, KLHL26, KLHL32, KPNA1, KPNA6, KRT8, KTN1, LAMA5, LAMTOR1, LAPTM5, LARS2, LCORL, LCP1, LCP2, LDB1, LEPR, LGI4, LGR6, LHPP, LIMD1, LIMS1, LIN28B, LINC00115, LINC00221,
LINC00383, LINC00470, LINC00482, LINC00540, LINC00649, LINC00898, LINC00923, LINC00963, LINC01029, LINC01036, LINC01087, LINC01169, LINC01234, LINC01237, LINC01257, LINC01359, LINC01446, LINC01524, LINC01811, LINC01980, LINC02327, LINC02456, LINC02476, LINC02506, LINC02860,
LINC02882, LINC03009, LINGO1, LIX1-AS1, LMBR1, LMF1, LMLN-AS1, LMNA, LPA, LRBA, LRIF1, LRP1, LRP5, LRP8, LRRC20, LRRC27, LRRC8B, LRRC8C, LRRFIP2, LSM7, LSS, LTBP1, LTBP3, LYN, LZTS2,
MACROD1, MAD1L1, MAFTRR, MAMDC2-AS1, MAN1A1, MAN2B2, MAP1B, MAP2K2, MAP3K2, MAP3K4, MAP4, MAP4K5, MAPK8IP3, MAPKAPK3, MARCHF3, MAST1, MATCAP1, MBD5, MBNL1, MBNL2, MCF2L2, MCPH1, MDN1, MED13L, MED27,
MEF2C, MEGF6, MEIS2, METRNL, METTL15, MGAT5, MGC4859, MGRN1, MIB1, MICAL2, MICAL3, MICOS10, MICOS10-NBL1, MICU1, MIER1, MIR142HG, MIR29B2CHG, MIR3171HG, MIR3667HG, MIR3681HG, MIR4435-2HG, MIR497HG, MIR6769A, MLXIPL, MLYCD,
MMP25-AS1, MMS22L, MNAT1, MNT, MON2, MPHOSPH10, MROH5, MRPL37, MSH5, MSH5-SAPCD1, MSI2, MSL3, MSN, MTA3, MTCL2, MTCO1P2, MTCYBP3, MTND4P35, MTND5P11, MTURN, MUC3A, MUC4, MYBBP1A, MYEOV, MYLK3,
MYO18B, MYO1D, NAA15, NACC2, NADSYN1, NALF1, NAP1L1, NAPA, NARF, NARS1, NASP, NAXD, NBAS, NBL1, NBPF11, NBPF12, NCAL1, NCAM2, NCDN, NCK2, NCOR2, NCS1, NDUFB8, NDUFS3, NDUFS7,
NEMF, NFATC1, NFATC2, NFE2L2, NFIA, NFIC, NFIX, NHSL3, NLGN2, NLGN3, NLRP1, NMT1, NMU, NOSTRIN, NQO2, NR6A1, NRSN2-AS1, NSD2, NSUN6, NUCB2, NUDCD3, NUFIP2, NUMBL, NUP210, NUP35,
NUP98, NUTM2A-AS1, NVL, OAZ1, OBSCN, OBSL1, OGDH, OGG1, OS9, OSBPL3, OSBPL5, OSBPL9, P2RX1, PACS1, PAIP2, PAN3, PARP10, PARP4, PARVB, PARVG, PCBD2, PCCA, PCGF3, PCGF3-AS1, PCM1,
PCNT, PCSK6, PDE4A, PDE7A, PDPR2P, PDS5B, PDXK, PEAK1, PELP1, PEPD, PEX5, PFKFB3, PFKFB4, PFKL, PHF14, PHF2, PHF20, PHF2P2, PHF3, PHLDA1, PHLDB1, PHRF1, PIAS4, PIBF1, PIP5K1B,
PISD, PITPNM2, PJA1, PKD1L2, PKN1, PKP3, PLA2G6, PLAG1, PLBD2, PLCD3, PLCL1, PLCXD1, PLEKHA2, PLEKHB2, PLEKHF2, PLEKHH3, PLEKHM1, PLOD1, PNCK, PNN, PODNL1, POFUT3, POLA2, POLG, POLR1A,
POLR2F, POLR2J4, POLR3GL, POU6F2, PPARA, PPARGC1B, PPHLN1, PPIE, PPIG, PPIL4, PPM1G, PPM1J, PPM1K, PPP1R12C, PPP1R14C, PPP1R15A, PPP1R16B, PPP1R42, PPP1R7, PPP2R1B, PPP2R2C, PPP2R3B, PPP4C, PPP4R1, PPP5C,
PRDM15, PRDM2, PRELID2, PRKAG1, PRKAR1B, PRKCA, PRKCB, PRKCI, PRKX, PRP4K, PRPF3, PRPF38B, PRPF40A, PRPF40B, PRR5, PRR5-ARHGAP8, PRRC2B, PRRX2, PSAT1, PSMA1, PSMF1, PSMG3-AS1, PTBP2, PTDSS1, PTMA,
PTMS, PTPDC1, PUM2, PURA, PWWP2B, QPRT, QTGAL, RAB28, RAB33B-AS1, RAB5IF, RAB6B, RAB7A, RABGAP1L, RABL6, RAD18, RAD21, RAD50, RAD51B, RAI14, RALB, RALGAPB, RALGPS1, RANBP1, RANGAP1, RAP1B,
RAP1GAP, RAPGEF2, RASA1, RASA3, RASGEF1C, RAVER1, RBFOX1, RBM10, RBM14, RBM14-RBM4, RBM25, RBM33, RBM33-DT, RBM6, RCL1, RCSD1, REEP6, RER1, RERE, RFX2, RFX3-DT, RGCC, RHBDF2, RILPL1, RIPOR3,
RLF, RNF103-CHMP3, RNF19A, RNF213, RNF220, RNF24, RNMT, RNU7-1, ROCK2, ROR2, RORA-AS1, RPAP2, RPH3AL, RPL36, RPL37A, RPS6KA5, RPS6KB1, RPS6KC1, RPTOR, RRM2, RRP36, RRP7BP, RSBN1L, RSU1, RTEL1,
RTEL1-TNFRSF6B, RUNX1, RWDD1, RYR1, SACK1A, SAMD1, SAMD4A, SAMM50, SARNP, SCARB1, SCIRT, SCML2, SCP2, SDC3, SEC24D, SEL1L3, SELENOF, SELENON, SEMA6B, SENP1, SEPTIN5, SEPTIN6, SEPTIN9, SERPINB6, SESN2,
SET, SFMBT2, SFXN1, SGK2, SGPL1, SH3BGR, SH3BP2, SH3GL1, SH3PXD2A, SH3TC1, SHB, SHC2, SHISA7, SHKBP1, SHTN1, SIGMAR1, SIL1, SIPA1L3, SKI, SLAIN2, SLC10A7, SLC12A6, SLC19A1, SLC25A42, SLC27A5,
SLC35D4, SLC39A11, SLC41A3, SLC43A3, SLC45A4, SLC48A1, SLC4A2, SLC6A6, SLC71A3P, SLC7A1, SLC7A5, SLC8B1, SLC9A8, SLCO1A2, SLCO3A1, SLK, SLU7, SLX9, SMAD2, SMAP1, SMARCA2, SMARCC1, SMG6, SMIM24, SMOC2,
SMURF2, SMYD3, SNAP29, SNHG29, SNX2, SNX29, SNX30, SNX33, SNX9, SORCS1, SORCS2, SORT1, SOS1, SOS2, SPAG9, SPATA3, SPIDR, SPIRE1, SPN, SPPL2B, SPTB, SPTSSA, SRC, SRF, SRGAP2,
SRPK2, SSB, SSBP3, SSPOP, ST3GAL4, ST8SIA6, STAMBP, STARD8, STAT5B, STK10, STK26, STK3, STK32C, STON2, STT3A, STYXL1, SUGP2, SUN1, SYNE3, SYNJ2, SZT2, TAF15, TAF4, TAF4B, TAFA2,
TANGO2, TASOR2, TBC1D14, TBC1D22A, TBC1D5, TBCD, TBKBP1, TCERG1, TCF20, TCF3, TCF4, TCP10L, TDH, TEC, TECPR2, TENM1, TERF2IP, TESMIN, TFDP2, TFEB, TGFB1, TGFBRAP1, TGIF2-RAB5IF, TGS1, THAP4,
THOP1, THRA, THRB, THSD4-AS1, TIA1, TIAM2, TM4SF19-DYNLT2B, TM6SF1, TMC6, TMEM116, TMEM120B, TMEM135, TMEM14B, TMEM161B-DT, TMEM181, TMEM183A, TMEM63A, TMEM63B, TMEM74B, TMEM98, TMF1, TMOD1, TNFAIP2, TNFAIP8, TNFRSF8,
TNFSF14, TNIK, TNIP1, TNPO2, TNRC18, TNS1, TOM1, TOP1, TPCN2, TPM3, TPR, TPRA1, TPT1-AS1, TPTE, TPTEP1, TPTEP2, TPTEP2-CSNK1E, TPX2, TRA2A, TRAPPC12, TRAPPC9, TRIM14, TRIM44, TRIO, TRIOBP,
TRPC4AP, TRPM2-AS, TRPM4, TRPV5, TRRAP, TSC22D4, TSNARE1, TSPAN4, TSPAN9, TSPOAP1, TTC12, TTC17, TTC21A, TTC21B, TTC7A, TTF1, TTLL3, TTYH3, TUBD1, TVP23C, TVP23C-CDRT4, TYK2, TYW1B, UBA6-DT, UBASH3A,
UBE2J2, UBE2K, UBE2O, UBE3A, UBE4B, UBLCP1, UBN1, UBR2, UCKL1, ULK1, UNC5B, USP22, USP53, USP9X, UXS1, VAV1, VAV2, VILL, VIRMA, VPS13B, VPS13C, VPS33A, VPS41, VPS54, WARS1,
WDR25, WDR27, WDR4, WDR45B, WIPF3, WNK2, WRN, WWP2, XACT, XNDC1N, XNDC1N-ZNF705EP-ALG1L9P, XPR1, XRRA1, XXYLT1, XYLB, YTHDC1, YY1, ZBTB44, ZBTB46, ZBTB7A, ZC3H15, ZC3H8, ZC3HAV1, ZCCHC17, ZCCHC7,
ZCRB1, ZDHHC14, ZEB2, ZFP64, ZFP92, ZFPM1, ZFPM2, ZFR, ZFYVE28, ZMIZ1, ZMYM4, ZNF236, ZNF326, ZNF33B, ZNF347, ZNF383, ZNF385A, ZNF385D, ZNF407, ZNF444, ZNF609, ZNF638, ZNF652, ZNF702P, ZNF75D,
ZNF765, ZNF782, ZNF83, ZNG1B, ZP3, ZSWIM1
